Organism: Gallus gallus
Source: Gene Ontology annotations
Aspect: molecular function
Evidence codes: IBA biological aspect of ancestor; IEA electronic annotation

Genes annotated directly (1):
- CAMK1G: enables, IBA; IEA

Genes annotated directly: enables, IEA; IBA (4):
- CAMK4
- CAMK2D
- CAMK4L
- CAMK2G

Genes annotated directly: enables, IEA (4):
CAMK2A, CAMKK1, CAMKK2, DAPK1

Genes annotated directly: enables, IBA (6):
- CAMK1
- MAPKAPK2 (MAPK activated protein kinase 2)
- MAPKAPK3 (MAPK activated protein kinase 3)
- MAPKAPK5 (mitogen-activated protein kinase-activated protein kinase 5)
- MKNK1 (MAPK interacting serine/threonine kinase 1)
- MKNK2 (MAPK interacting serine/threonine kinase 2)

Further genes annotated to more specific terms (2):
- EEF2K (eukaryotic elongation factor 2 kinase)
- PHKG1 (phosphorylase kinase catalytic subunit gamma 1)

GO term: calcium/calmodulin-dependent protein kinase activity
Calmodulin-dependent catalysis of the reactions: ATP + a protein serine = ADP + protein serine phosphate; and ATP + a protein threonine = ADP + protein threonine phosphate. This activity require the presence of calcium-bound calmodulin.
Identifier: GO:0004683
Synonyms: Ca2+/CaM-dependent kinase activity; calcium- and calmodulin-dependent protein kinase activity; calmodulin regulated protein kinase activity; calmodulin-dependent protein kinase activity
Parent terms: is a protein serine/threonine kinase activity
Child terms with annotated genes: elongation factor-2 kinase activity (1); phosphorylase kinase activity (1)
